Organism: Caenorhabditis elegans
Source: WormEnrichr library GO Biological Process AutoRIF
Set type: genes linked to the term through PubMed papers that mention both

Genes (11):
- mex-3 (Growth-regulating factor;K Homology domain-containing protein)
- unc-68 (Ryanodine receptor)
- cgh-1 (ATP-dependent RNA helicase cgh-1)
- apy-1 (Apyrase apy-1)
- pab-1 (Polyadenylate-binding protein)
- daf-2 (Insulin-like receptor subunit beta;Protein kinase domain-containing protein;receptor protein-tyrosine kinase)
- myrf-2 (Myelin regulatory factor homolog 2, N-terminal)
- ubql-1 (Ubiquilin)
- atf-6 (Transcription factor atf-6 homolog)
- dcap-1 (mRNA-decapping enzyme 1)
- myrf-1 (Myelin regulatory factor homolog 1, N-terminal)

Gene set: endoplasmic reticulum organization (GO:0007029)
